Organism: Canis lupus familiaris
Source: Gene Ontology annotations
Aspect: biological process
Evidence codes: IEA electronic annotation

Genes annotated directly (2):
- GCN1 (GCN1 activator of EIF2AK4): involved in, IEA
- IMPACT (impact RWD domain protein): involved in, IEA

GO term: GCN2-mediated signaling
A series of reactions in which a signal is passed on to downstream proteins within the cell via GCN2 (also known as EIF2AK4), an intracellular protein kinase that is activated by stress signals, such as amino acid starvation.
Identifier: GO:0140469
Synonyms: EIF2AK4-mediated signaling
Parent terms: is a integrated stress response signaling
